Stomach_Kim03_57genes_DownRegulated
Homo sapiens, GeneSigDB

Table 4. Down-regulated genesa a Down-regulated genes detected by the pairwise analysis of all tumors. The overlapping of genes in the pooling analysis or the subgroup-specific expression is summarized in the right column. Each number in the right column represents ranking of the gene in the group.

Tissue: Stomach
Study organism: Human
Platform: Custom cDNA Array
Source paper: PMID 14678982, Table41

Genes (54):
- ALDH3A1 (aldehyde dehydrogenase 3 family member A1)
- TUBE1 (tubulin epsilon 1)
- HFE (homeostatic iron regulator)
- MEST (mesoderm specific transcript)
- INPP5E (inositol polyphosphate-5-phosphatase E)
- PSCA (prostate stem cell antigen)
- KCNE2 (potassium voltage-gated channel subfamily E regulatory subunit 2)
- GKN1 (gastrokine 1)
- NR2F2 (nuclear receptor subfamily 2 group F member 2)
- PGRMC2 (progesterone receptor membrane component 2)
- PGC (progastricsin)
- F8A1 (coagulation factor VIII associated 1)
- VSIG2 (V-set and immunoglobulin domain containing 2)
- CHD4 (chromodomain helicase DNA binding protein 4)
- PIGH (phosphatidylinositol glycan anchor biosynthesis class H)
- HPGD (15-hydroxyprostaglandin dehydrogenase)
- TXNIP (thioredoxin interacting protein)
- CUEDC2 (CUE domain containing 2)
- ACSS2 (acyl-CoA synthetase short chain family member 2)
- TFF1 (trefoil factor 1)
- LIPF (lipase F, gastric type)
- TSNAX (translin associated factor X)
- MON1B (MON1 vesicular trafficking associated B)
- BZW1 (basic leucine zipper and W2 domains 1)
- TFF2 (trefoil factor 2)
- FBLN1 (fibulin 1)
- IGLJ3 (immunoglobulin lambda joining 3)
- ITGA10 (integrin subunit alpha 10)
- APOB (apolipoprotein B)
- TSR1 (TSR1 ribosome maturation factor)
- ANXA10 (annexin A10)
- GSN (gelsolin)
- BLTP2 (bridge-like lipid transfer protein family member 2)
- NECTIN2 (nectin cell adhesion molecule 2)
- NRSN2 (neurensin 2)
- KLF4 (KLF transcription factor 4)
- KLK5 (kallikrein related peptidase 5)
- LIPA (lipase A, lysosomal acid type)
- LTF (lactotransferrin)
- RPL11 (ribosomal protein L11)
- PXMP2 (peroxisomal membrane protein 2)
- ARF1 (ARF GTPase 1)
- AKR1B1 (aldo-keto reductase family 1 member B)
- MYEF2 (myelin expression factor 2)
- SELENOP (selenoprotein P)
- ATP4B (ATPase H+/K+ transporting subunit beta)
- XBP1 (X-box binding protein 1)
- PDCD4 (programmed cell death 4)
- DNAJB1 (DnaJ heat shock protein family (Hsp40) member B1)
- IRAK1 (interleukin 1 receptor associated kinase 1)
- STRN4 (striatin 4)
- AKR1B10 (aldo-keto reductase family 1 member B10)
- LTBP4 (latent transforming growth factor beta binding protein 4)
- NFE2L2 (NFE2 like bZIP transcription factor 2)
